# negative regulation of gene expression

Organism: Homo sapiens
Source: Harmonizome dataset GO Biological Process Annotations 2025
Set type: biological process
Association: gene-biological process associations from curated gene annotations
Measurement: association by literature curation

Any process that decreases the frequency, rate or extent of gene expression. Gene expression is the process in which a gene's coding sequence is converted into a mature gene product or products (proteins or RNA). This includes the production of an RNA transcript as well as any processing to produce a mature RNA product or an mRNA (for protein-coding genes) and the translation of that mRNA into protein. Some protein processing events may be included when they are required to form an active form of a product from an inactive precursor form. (Gene Ontology, GO_0010629)

Genes (365):
CCL3, CLDN5, METTL4, FCGR2B, SMAD5, ZNF503, ANXA7, POU4F1, PGR, PTBP2, CASP3, PINK1, PPM1D, MACROH2A1, INS, PPP2CB, TASOR, CHEK1, PPHLN1, SMOX, CLDN19, SIRT1, SMCR8, N4BP1, BTN2A2,
ALKBH5, DAPK1, PATL2, TRIM27, ZAR1, ZAR1L, GSK3B, WT1, CPEB3, DIP2A, SMYD5, DDX3Y, PABPC1, IGFBP5, TARDBP, ERN1, YY1, IFNA2, TYMS, GRB7, SFRP1, FMR1, ATP2B4, PARP9, MECP2,
PAIP2, SLC11A1, PRKAR1A, PUS7, LIN28A, SFMBT2, PIWIL3, ROBO1, IFI16, TGFB2, CLEC4A, RNF139, CPNE1, APLNR, HDAC1, HDAC5, TERF2, S100A9, SLC7A5, EIF2AK3, LARP1, PSEN1, PHF19, HEY2, METTL14,
PRKAA2, RBMS3, PAIP2B, MEF2C, GZMB, ENC1, TFAP2C, SYNCRIP, PCID2, WWP2, VHL, FXR1, NOTCH1, FOXP1, RACK1, OPRD1, NR0B2, NOTCH2, EPHA4, DAXX, OCLN, SLC2A10, MEX3D, NANOS1, FTO,
GPNMB, NOCT, SRGN, PTGER4, TLE5, DDX6, EIF4EBP1, NANOS3, OTUD6B, LRIF1, DIS3L, LGMN, EXD1, ZNF281, ZNF540, NFKB1, VEGFA, ZFP36, RPS3, MTA1, SND1, RPS6KA5, UPK3B, KLF4, SAMD7,
RPS13, CELF1, NUDT12, CCDC3, PIWIL2, IGF2BP2, FXR2, SHMT1, SUV39H2, CNOT1, NDFIP1, RPL13A, ASB1, EIF4A3, CD3E, CHD4, IGF2BP1, PDCD10, PCIF1, CNPY2, CRKL, BMP4, NKX3-1, KDM4A, PIWIL4,
ZC3H12A, METTL3, HSPA1A, CITED2, YTHDF3, SNX12, CXCL8, MACROH2A2, PROC, NUDT16, DNMT3L, MYCN, ACVRL1, SYT12, DIS3L2, CILP, CD28, LGR4, CIDEA, AKT1, EMILIN1, LRP3, ILF3, DLL4, KAT2B,
ERP29, SLC24A3, HSPA1B, TRIM71, QKI, APP, MAPT, STAT3, EIF4E2, ROCK1, HAVCR2, TAF1, ID2, SH3GL2, SETDB2, SMAD3, DDRGK1, RBL2, IL10, STOX1, KDR, MPHOSPH8, AURKA, MALSU1, ITGB8,
LGALS9, CD34, PRKAA1, DDX3X, EXOSC5, PTPN22, HDAC4, ZNF410, DICER1, DHX36, CCR1, YTHDF2, DHFR, TNF, TIA1, SFRP2, PUM1, PNPT1, YTHDF1, PARP10, FKBP6, ZC3H10, CD46, PARP15, MARK1,
TRIM37, STC2, IFNG, MSX1, IFRD2, HDAC6, GPER1, NRXN1, RNASEH1, ZNF808, ATOH8, NUDT16L1, NANOS2, PARP14, TERT, EPRS1, LSM14A, NTS, TMBIM6, ING3, HRAS, HDAC9, TOB1, EZH2, MSR1,
TNRC6B, BMPR1A, CNOT7, CLDN3, YBX1, ENG, REST, GATA2, COMMD3-BMI1, PRKN, SLFN14, YAP1, PLA2G3, GIGYF2, PDGFB, NPTN, EXOSC3, CSNK2A2, BTG2, CREBZF, OVOL2, WNT4, RBM4, TRIM6-TRIM34, SETDB1,
GBP7, HINFP, MAEL, PPARG, DXO, PICALM, AGXT, SDR16C5, ABCC2, RGCC, DNAJC5, PIWIL1, PTBP3, CNOT10, MRPL13, FBXW7, RBM24, EXOSC9, AGO3, SPI1, MTF2, FGF13, LSM2, ZNF148, ROCK2,
OLFM1, AIFM2, NLRP12, EIF4ENIF1, REL, LSM6, PHF1, TTBK1, HEMK2, RB1, TCEAL1, DAPK3, MYADM, PTBP1, METTL16, ESR1, GAPDH, EPC1, PRKCH, VEGFB, BMP2, LSM5, IGF1, EDN1, RPS26,
C1D, FLOT2, FFAR4, FGF19, RBL1, EIF2AK2, APOE, PTRH2, AGO2, SERBP1, RIDA, ENDOU, NDFIP2, DNMT1, CHMP1A, DGKQ, SOX11, TIPARP, TGFB1, SIRT6, PARK7, CREB3L1, HIF1A, IGF2BP3, FOXP3,
CNOT9, AGO4, GATA5, C1QTNF3, PPP1R11, ZFP36L2, CAPRIN1, HAND2, APLN, ATP2B1, ADAM10, CALR, TWSG1, RPS6KA4, DCP2

Link: http://amigo.geneontology.org/amigo/term/GO:0010629
